Gene list: PMC7981264-NIHMS1666748-supplement-1666748 Supp Data9.xlsx-Terms With Genes Dn Grade OV-Symbol
Species: Homo sapiens
Database: Enrichr library Rummagene signatures
Study: PMC7981264
Set type: gene sets mined from supplementary tables of open-access papers
Resource: https://rummagene.com/

Labelled down (67):
ADH5 AFM AHSG APOH ARL2BP ARL6 BDH2 C3 CAPN2 CD5L CETN2 CFHR1 CFHR2 CFI CLEC11A COL2A1 CRIP2 CRMP1 CUL7 CUL9 CYB5B DDB1 DHX38 DPYSL2 EDC4
EFEMP2 EPDR1 FAHD1 GAR1 GC GNPDA2 IGFALS INCENP INPP4B ITGA2 LMO7 LMTK2 LTF MACROH2A2 MAP1A MELTF MLYCD NLRX1 NUTF2 P3H2 PAN2 PCOLCE PLTP PPP1CB PPP1R9B
RO60 SCCPDH SERPING1 SH3BP4 SORBS2 SPIN1 SRPX2 TK2 TMEM231 TPPP3 TPRG1L TRUB1 UFC1 VIM WDR19 WDR37 WDR82
